Gene group: Slc1 family of glutamate and neutral amino acid transporters (SLC1)
Species: Drosophila melanogaster
Database: FlyBase gene groups
Identifier: FBgg0000670
Parent terms: subgroup of Transmembrane carrier proteins (SLC)

Members (2):
- Eaat1 (Excitatory amino acid transporter 1)
- Eaat2 (Excitatory amino acid transporter 2)
